pyrimidine nucleobase catabolic process
Homo sapiens, Gene Ontology annotations

The chemical reactions and pathways resulting in the breakdown of pyrimidine nucleobases, 1,3-diazine, organic nitrogenous bases.

Identifier: GO:0006208
Synonyms: pyrimidine base breakdown; pyrimidine base catabolic process; pyrimidine base catabolism; pyrimidine base degradation
Parent terms: is a pyrimidine nucleobase metabolic process; is a nucleobase catabolic process; is a pyrimidine-containing compound catabolic process
Child terms with annotated genes: thymine catabolic process (3); uracil catabolic process (2)
Aspect: biological process
Evidence codes: IBA biological aspect of ancestor; IDA direct assay; IEA electronic annotation; IMP mutant phenotype; ISS sequence or structural similarity

Genes annotated directly (2):
- DPYD (dihydropyrimidine dehydrogenase): involved in, IMP PMID:11988088; ISS; IEA
- DPYS (dihydropyrimidinase): involved in, IDA PMID:9718352; IBA

Shown not to apply (5):
- DPYSL3 (dihydropyrimidinase like 3): involved in, IBA
- DPYSL5 (dihydropyrimidinase like 5): involved in, IBA
- DPYSL2 (dihydropyrimidinase like 2): involved in, IBA
- DPYSL4 (dihydropyrimidinase like 4): involved in, IBA
- CRMP1 (collapsin response mediator protein 1): involved in, IBA

Further genes annotated to more specific terms (1):
- ALDH6A1 (aldehyde dehydrogenase 6 family member A1)
